Phenotype: abnormal platelet morphology
Species: Rattus norvegicus
Database: Rat Genome Database, Mammalian Phenotype annotations
Description: any structural anomaly of blood plasma cells derived from megakaryocytes, which function to promote blood clotting
Identifier: MP:0004720
Synonyms: abnormal platelets morphology; abnormal thrombocyte morphology
Parent terms: is a abnormal blood cell morphology; is a abnormal myeloid cell morphology
Child terms with annotated genes: abnormal platelet dense granule morphology (1); abnormal platelet cell number (4)

Genes whose perturbation gives this phenotype (1):
- Gla (galactosidase, alpha): PMID:34320241

Further genes annotated to more specific terms (4):
- Adamts13 (ADAM metallopeptidase with thrombospondin type 1 motif, 13)
- Ahr (aryl hydrocarbon receptor)
- F8 (coagulation factor VIII)
- Rab38 (RAB38, member RAS oncogene family)
